# Oliguria

Organism: Rattus norvegicus
Source: Rat Genome Database disease ontology annotations
Evidence codes: ISO sequence orthology

Decreased URINE output that is below the normal range. Oliguria can be defined as urine output of less than or equal to 0.5 or 1 ml/kg/hr depending on the age.

Genes annotated directly (3):
- Avpr2 (arginine vasopressin receptor 2): ISO from CTD PMID:7977526
- Ugp2 (UDP-glucose pyrophosphorylase 2): ISO from ClinVar PMID:25741868
- Pomc (proopiomelanocortin): ISO from CTD PMID:6254450

Further genes annotated to more specific terms (1):
- Il1rn (interleukin 1 receptor antagonist)

Identifier: DOID:9008760
Synonyms: Oligurias
Parent terms: is a Urination Disorders; is a Urological Manifestations
Child terms with annotated genes: Oligoanuria (1)
